Organism: Bos taurus
Source: Gene Ontology annotations
Aspect: molecular function
Evidence codes: IBA biological aspect of ancestor; IEA electronic annotation; ISS sequence or structural similarity

Genes annotated directly (1):
- IMPA1 (inositol monophosphatase 1): enables, ISS; IBA; IEA

GO term: inositol monophosphate 1-phosphatase activity
Catalysis of the reaction: 1D-myo-inositol 1-phosphate + H2O = myo-inositol + phosphate.
Identifier: GO:0008934
Parent terms: is a inositol monophosphate phosphatase activity
